Organism: Xenopus laevis
Source: Alliance of Genome Resources disease annotations
Evidence codes: IEA electronic annotation

Associated genes (2):
- vps11.L (VPS11, CORVET/HOPS core subunit L homeolog): implicated via orthology, IEA based on VPS11 (Hsa)
- vps11.S (VPS11, CORVET/HOPS core subunit S homeolog): implicated via orthology, IEA based on VPS11 (Hsa)

Disease: hypomyelinating leukodystrophy 12
A hypomyelinating leukodystrophy characterized by autosomal recessive inheritance of severely delayed or even lack of psychomotor development that becomes apparent in the first months of life, acquired microcephaly and delayed myelination that has material basis in homozygous mutation in the VPS11 gene on chromosome 11q23.
Identifier: DOID:0060796
Synonyms: HLD12; neuroaxonal dystrophy, VPS11-related
Parent terms: is a autosomal recessive disease; is a hypomyelinating leukodystrophy
